Organism: Homo sapiens
Source: Enrichr library Rummagene transcription factors
Set type: gene sets mined from supplementary tables of open-access papers
Resource: https://rummagene.com/

Genes (13):
ARID1B, BMP2K, CCAR1, CLTC, CREBBP, EP300, EWSR1, NIPBL, SEC24B, SMARCA2, TAF15, TCF3, USP25

Set: PMC8550960-41375 2021 1199 MOESM3 ESM.xlsx-Supp T2-Supplemental Table 2 Frequency Of The Different ZNF384 Partner Genes ZNF384
Study: PMC8550960
